Chassalia chartacea: curated Gene Ontology annotations
Source: UniProt-GOA
Evidence codes: IDA direct assay

defense response to Gram-negative bacterium (biological process, GO:0050829)
- I0B6F4 (Chassatide C7): involved in, IDA in interaction with taxon 562 PMID:22467870
- I0B6F5 (Chassatide C8): involved in, IDA in interaction with taxon 532 PMID:22467870
- C0HKH6 (Chassatide C11): NOT involved in, IDA in interaction with taxon 1282 PMID:22467870

defense response to Gram-positive bacterium (biological process, GO:0050830)
- I0B6F4: NOT involved in, IDA in interaction with taxon 1280 PMID:22467870; NOT involved in, IDA in interaction with taxon 1282 PMID:22467870
- I0B6F5: NOT involved in, IDA in interaction with taxon 1280 PMID:22467870; NOT involved in, IDA in interaction with taxon 1282 PMID:22467870
- C0HKH6: involved in, IDA in interaction with taxon 562 PMID:22467870; NOT involved in, IDA in interaction with taxon 1280 PMID:22467870
